Organism: Homo sapiens
Source: Rat Genome Database disease ontology annotations
Evidence codes: EXP inferred from experiment; IAGP association of genotype and phenotype

Genes annotated directly (14):
- ADCYAP1 (adenylate cyclase activating polypeptide 1): EXP from CTD PMID:17658665
- ATP1A2 (ATPase Na+/K+ transporting subunit alpha 2): IAGP from ClinVar PMID:16538223
- CACNA1C (calcium voltage-gated channel subunit alpha1 C): EXP from CTD PMID:28696432
- CAD (carbamoyl-phosphate synthetase 2, aspartate transcarbamylase, and dihydroorotase): IAGP from ClinVar PMID:25741868
- CPLANE1 (ciliogenesis and planar polarity effector complex subunit 1): IAGP from ClinVar PMID:24178751
- CUL4B (cullin 4B): IAGP from ClinVar PMID:25741868
- MAPT (microtubule associated protein tau): EXP from CTD PMID:24556215
- MECP2 (methyl-CpG binding protein 2): IAGP from ClinVar PMID:10814718
- MYT1L (myelin transcription factor 1 like): IAGP from ClinVar PMID:25741868
- POGZ (pogo transposable element derived with ZNF domain): IAGP from ClinVar PMID:25741868
- PRKCE (protein kinase C epsilon): IAGP from ClinVar PMID:25741868
- RAI1 (retinoic acid induced 1): EXP from CTD PMID:18285828
- SCN2A (sodium voltage-gated channel alpha subunit 2): IAGP from ClinVar PMID:25741868
- TRIO (trio Rho guanine nucleotide exchange factor): IAGP from ClinVar PMID:25741868

Disease: Psychomotor Agitation
A feeling of restlessness associated with increased motor activity. This may occur as a manifestation of nervous system drug toxicity or other conditions.
Identifier: DOID:9001366
Synonyms: Akathisia; Psychomotor Excitement; Psychomotor Hyperactivity; Psychomotor Restlessness; Restlessness
Parent terms: is a Psychomotor Disorders; is a Dyskinesias
